iModulon: purR-KO
Species: Escherichia coli K-12
Database: iModulonDB, PRECISE 278
Function: Accounts for purR knock-out
Category: Genomic Alterations
Method: independent component analysis of RNA-seq profiles; genes with weights of opposite sign move in opposite directions

Genes (3):
- purR (DNA-binding transcriptional repressor PurR): weight +0.299
- add (adenosine deaminase): weight -0.165
- pyrE (orotate phosphoribosyltransferase): weight +0.139
